Gene set: BIOCARTA_BBCELL_PATHWAY
Species: Mus musculus
Database: MSigDB 2026.2.Mm, BioCarta pathways
Description: Bystander B Cell Activation

Members (6):
Cd40 Cd4 Cd28 Fas Cd40lg Fasl
